Disease: hypothyroidism
Species: Homo sapiens
Database: Rat Genome Database disease ontology annotations
Description: A thyroid gland disease which involves an underproduction of thyroid hormone.
Identifier: DOID:1459
Synonyms: hypothyroidisms; thyroid deficiency; thyroid insufficiency; Thyroid-Stimulating Hormone Deficiencies; Thyroid Stimulating Hormone Deficiency; TSH Deficiencies
Parent terms: is a syndrome; is a thyroid gland disease
Child terms with annotated genes: congenital hypothyroidism (65); Bamforth-Lazarus syndrome (2); IGSF1 deficiency syndrome (2); thyroid hormone resistance syndrome (5); Johanson-Blizzard syndrome (1); Li-Campeau Syndrome (1); Thyrotropin-Releasing Hormone Deficiency (2); BRANCHIAL ARCH ABNORMALITIES, CHOANAL ATRESIA, ATHELIA, HEARING LOSS, AND HYPOTHYROIDISM SYNDROME (1)
Evidence codes: EXP inferred from experiment; IAGP association of genotype and phenotype; IEP expression pattern; ISO sequence orthology

Genes annotated directly (194):
- ABCC6: IAGP from ClinVar PMID:10811882
- ABCC8: IAGP from ClinVar PMID:25741868
- ABCD2: treatment, ISO PMID:28200172
- ADRB2: ISO PMID:1651697
- ALAD: ISO PMID:17720948
- ALG8: IAGP from ClinVar PMID:23806237
- ALMS1: IAGP from ClinVar PMID:25741868
- ALPL: IAGP from ClinVar PMID:10332035
- ALX4: IAGP from ClinVar PMID:19692347
- ANKRD11: IAGP from ClinVar PMID:21782149
- ANXA1: ISO PMID:9022675
- ANXA2: ISO PMID:9022675
- ANXA5: ISO PMID:9022675
- APOA5: ISO PMID:15941710
- APOC3: ISO PMID:8429259
- APOE: IAGP from ClinVar PMID:25741868; ISO PMID:6816881
- APP: treatment, ISO PMID:37368180
- AQP3: ISO PMID:12595491
- ARID1B: IAGP from ClinVar PMID:21801163
- ARSA: ISO PMID:7901316
- ATP1A3: IAGP from ClinVar PMID:25741868
- ATP2A2 (ATPase sarcoplasmic/endoplasmic reticulum Ca2+ transporting 2): ISO PMID:21217071
- ATP5PO: ISO PMID:9733093 | treatment, ISO PMID:19878644
- ATP8A2: IAGP from ClinVar PMID:28492532
- BAD: ISO PMID:22513421
- BDNF: ISO PMID:20600205
- BICD2: IAGP from ClinVar PMID:25741868
- BRAF: IAGP from ClinVar PMID:25741868
- CACNA1A: IAGP from ClinVar PMID:11439943
- CAT: treatment, ISO PMID:29896255
- CAV1 (caveolin 1): ISO PMID:21611807
- CCDC186: IAGP from ClinVar PMID:33259146
- CCND2: IAGP from ClinVar PMID:25741868
- CDK5R1: ISO PMID:22987596
- CDKL2: IAGP from ClinVar PMID:25741868
- CHD7 (chromodomain helicase DNA binding protein 7): IAGP from ClinVar PMID:25741868
- CNOT1: IAGP from ClinVar PMID:25741868
- COASY: IAGP from ClinVar PMID:25741868
- COL1A2: ISO PMID:8745212
- COL2A1: treatment, ISO PMID:17310101
- COL4A1 (collagen type IV alpha 1 chain): IAGP from ClinVar PMID:25741868
- CPT2: IAGP from ClinVar PMID:25741868
- CS: ISO PMID:15817832; ISO PMID:29748131
- CSNK2A1 (casein kinase 2 alpha 1): IAGP from ClinVar; IAGP from ClinVar PMID:11574463; IAGP from ClinVar PMID:25741868
- CTNS: IAGP from ClinVar PMID:12204010; IAGP from ClinVar PMID:25741868
- CYP19A1: ISO PMID:20149258
- CYP27A1: IAGP from ClinVar PMID:17697869
- DCX: ISO PMID:22595232
- DDX3X: IAGP from ClinVar PMID:25741868
- DLG4: IAGP from ClinVar PMID:25741868
- DPYSL2: ISO PMID:11694350
- DYSF: IAGP from ClinVar PMID:17994539
- ELAVL4: ISO PMID:12859688
- ENTPD1: ISO PMID:15811553
- EP300: IAGP from ClinVar PMID:25741868
- F7 (coagulation factor VII): ISO PMID:989968
- F8: IAGP from ClinVar PMID:19473423
- FAT1: IAGP from ClinVar PMID:25741868
- FBN1 (fibrillin 1): IAGP from ClinVar PMID:17576681
- FOXP3: treatment, ISO PMID:29896255
- GALNS: IAGP from ClinVar PMID:15235041
- GIP (gastric inhibitory polypeptide): ISO PMID:9030821
- GLI2: IAGP from ClinVar PMID:28492532
- GNAS: IAGP from ClinVar PMID:10980525; IAGP from ClinVar PMID:11600516; IAGP from ClinVar PMID:11784876; 3 more
- GNB1 (G protein subunit beta 1): IAGP from ClinVar PMID:25485910
- GPX1: treatment, ISO PMID:22733496
- GRIN1: IAGP from ClinVar PMID:25741868
- GRIN2B: IAGP from ClinVar PMID:25741868
- GRK3: ISO PMID:19728039
- GSN: ISO PMID:2848627
- HLA-DQB1 (major histocompatibility complex, class II, DQ beta 1): susceptibility, IAGP PMID:17588142
- HLA-DRB1: IAGP PMID:17588142
- HSD3B1: ISO PMID:17244746
- HSD3B2: ISO PMID:17244746
- HUWE1: IAGP from ClinVar PMID:25741868
- IFNG: treatment, ISO PMID:29896255
- IGF1: ISO PMID:1380443
- IGFBP2 (insulin like growth factor binding protein 2): ISO PMID:11834454
- IGSF1: IAGP from ClinVar PMID:25741868
- IL10: ISO PMID:24534949 | treatment, ISO PMID:29896255
- IL4: treatment, ISO PMID:29896255
- INSR: IAGP from ClinVar PMID:25741868
- IQSEC2: IAGP from ClinVar PMID:25741868
- ISL1: susceptibility, ISO PMID:26296153
- KAT6A: IAGP from ClinVar PMID:25741868
- KAT6B: IAGP from ClinVar PMID:22265014
- KCNA1: IAGP from ClinVar PMID:28492532
- KCNH1: IAGP from ClinVar PMID:25741868
- KMT2B: IAGP from ClinVar PMID:25741868
- KMT2D: IAGP from ClinVar; IAGP from ClinVar PMID:18414213
- KYNU: IAGP from ClinVar PMID:25741868
- L1CAM: ISO PMID:11085884
- LAMA2: IAGP from ClinVar PMID:28492532
- LARP7: IAGP from ClinVar PMID:25741868
- LIG4: IAGP from ClinVar PMID:11779494
- LIPC: ISO PMID:12841343; ISO PMID:9106496
- MAGEL2: IAGP from ClinVar; IAGP from ClinVar PMID:25473036
- MAP1A: ISO PMID:3252178
- MAP1B: ISO PMID:3252178
- MAPT: treatment, ISO PMID:37368180
- MAST3 (microtubule associated serine/threonine kinase 3): IAGP from ClinVar PMID:25741868
- MB: ISO PMID:25098716
- MBP: ISO PMID:11592121
- MECP2: IAGP from ClinVar PMID:25741868
- MKS1: IAGP from ClinVar PMID:16415886
- MOBP (myelin associated oligodendrocyte basic protein): ISO PMID:11592121
- MPDU1: IAGP from ClinVar PMID:28940310
- MSH6: IAGP from ClinVar PMID:15483016
- MSTN: ISO PMID:18997488
- MT-ND3: ISO PMID:7763274
- MT-TK: IAGP from ClinVar PMID:12784281
- MT3: ISO PMID:10407136
- MTHFR: ISO PMID:7990714
- MTM1: IAGP from ClinVar PMID:10063835
- MVK: IAGP from ClinVar PMID:25741868
- MYCBP2: IAGP from ClinVar PMID:25741868
- MYH6: ISO PMID:1703406
- MYH7: IAGP from ClinVar; IAGP from ClinVar PMID:27532257; ISO PMID:1703406; 1 more
- MYO7A: IAGP from ClinVar PMID:15121790
- NCAM1: ISO PMID:20412599
- NCOA1: ISO PMID:11850121
- NCOR1: ISO PMID:11850121
- NEFH: treatment, ISO PMID:10439464
- NEFL: treatment, ISO PMID:10439464
- NEFM: treatment, ISO PMID:10439464
- NGF: ISO PMID:19233274
- NOS2: ISO PMID:21196918
- NOS3: ISO PMID:29214681
- NPY: ISO PMID:26538454
- NR1D1: ISO PMID:1315530
- NRGN: ISO PMID:20041985 | treatment, ISO PMID:16004982
- OTOF: ISO PMID:17376979
- PALB2: IAGP from ClinVar PMID:25085752
- PAM: ISO PMID:8940376
- PCLO (piccolo presynaptic cytomatrix protein): IAGP from ClinVar PMID:25741868
- PCNA: ISO PMID:21273639
- PCSK1: ISO PMID:15291740; ISO PMID:16926379
- PDHA1: IAGP from ClinVar PMID:25741868
- PHKA1: ISO PMID:2774570
- PITX2: ISO PMID:17982271
- PJVK: IAGP from ClinVar PMID:16804542
- PLOD1 (procollagen-lysine,2-oxoglutarate 5-dioxygenase 1): ISO PMID:15817667
- PLOD2: ISO PMID:15817667
- PLOD3: ISO PMID:15817667
- PLVAP: IAGP from ClinVar PMID:25741868
- PNPLA3: treatment, ISO PMID:19619606
- POGZ: IAGP from ClinVar PMID:25741868
- POMC: ISO PMID:26538454
- PSMB9: ISO PMID:19924240
- PTEN: IAGP from ClinVar PMID:16199547
- PTPN11: IAGP from ClinVar PMID:11992261; IAGP from ClinVar PMID:15121796
- PTPN22: IAGP PMID:22493691
- PURA: IAGP from ClinVar PMID:25741868
- RELN: ISO PMID:10436054
- RNU6ATAC: IAGP from ClinVar PMID:25741868; IAGP from ClinVar PMID:38484052
- RYR1: IAGP from ClinVar PMID:25741868
- SCN9A: IAGP from ClinVar PMID:19763161
- SDHA: IAGP from ClinVar PMID:10976639
- SERPINA7: ISO PMID:2106883
- SGPL1: IAGP from ClinVar PMID:25741868
- SHH: ISO PMID:18827446
- SLC16A2: EXP from CTD PMID:31121238
- SLC26A4: IAGP from ClinVar PMID:25741868
- SLC26A5: ISO PMID:17520268; ISO PMID:19176829
- SLC2A1: ISO PMID:16581179
- SLC30A10: EXP from CTD PMID:28860195
- SLC34A1: ISO PMID:17409279
- SLC35C1: IAGP from ClinVar PMID:25741868
- SLC9A1: ISO PMID:12039959
- SOD1: ISO PMID:21607622 | treatment, ISO PMID:22076484
- SOD2: treatment, ISO PMID:29896255
- SRD5A1: ISO PMID:20303481
- STAR: ISO PMID:17244746
- STXBP1: IAGP from ClinVar PMID:25741868
- SYT1: IAGP from ClinVar PMID:15456828
- TANGO2: IAGP from ClinVar PMID:25741868; IAGP from ClinVar PMID:26805781
- TBCK: IAGP from ClinVar PMID:16199547; IAGP from ClinVar PMID:28492532
- TBX19: IAGP from ClinVar PMID:25741868
- TCF4 (transcription factor 4): IAGP from ClinVar PMID:24126932
- TG: IAGP from ClinVar; IAGP from ClinVar PMID:10403171; IAGP from ClinVar PMID:11484898; 2 more | treatment, ISO PMID:16365524
- THBD: IEP PMID:22985614
- THRA: IAGP from ClinVar PMID:25670821
- TOMM70: ISO PMID:10582581
- TPO: IAGP from ClinVar PMID:25741868
- TRH: ISO PMID:16926379
- TRHR: EXP from CTD PMID:9141550
- TRIO: IAGP from ClinVar PMID:25741868
- TRPV4 (transient receptor potential cation channel subfamily V member 4): IAGP from ClinVar PMID:25741868
- TSHB: EXP from CTD PMID:18031379; IAGP PMID:1971148
- UBR5 (ubiquitin protein ligase E3 component n-recognin 5): IAGP from ClinVar PMID:23029623
- UCP2 (uncoupling protein 2): ISO PMID:21190599
- UCP3: ISO PMID:17012607
- WDR36: IAGP from ClinVar PMID:25741868
- WNT3A: ISO PMID:19233274

Genes annotated directly: IAGP from ClinVar (12):
ADNP HMGB1 LAMA5 MACF1 MED13L PCNT PKD2 PRKAR1A RPS6KA3 SHANK3 SPAST TBCE

Further genes annotated to more specific terms (54):
BGLAP, NSD1, DIAPH1, RUNX2, OTX2, SLC26A7, GH1, ARPC5, NKX2-5, FOXI1, UBR7, TSHR, PPARGC1A, SLC5A5, DUOXA2, SMARCA2, UBR1, NGFR, TTF1, IYD, DDX11, ATP5PD, FANCB, LHX3, PRPS1,
SAMD9, THRB, RAB5B, CLDN9, INHBB, GLIS3, G6PD, GHR, PAX8, EGR1, DUOX2, SBDS, UBE3B, PTGER2, FOXE1, NKX2-1, TUBB1, HBB, WDR44, FOS, TBL1X, EZH2, SALL1, SYN1, IRS4,
DYNC1H1, TSHR-AS1, BCHE, KCNJ10
